Organism: Saccharomyces cerevisiae S288C
Source: Gene Ontology annotations
Aspect: molecular function
Evidence codes: IDA direct assay; IEA electronic annotation

Genes annotated directly (1):
- HOM6 (homoserine dehydrogenase): enables, IDA PMID:10700284

Genes annotated directly: enables, IEA (5):
- SIR2 (NAD-dependent histone deacetylase SIR2)
- HST4 (NAD-dependent histone deacetylase HST4)
- HST2 (histone deacetylase HST2)
- HST3 (NAD-dependent histone deacetylase HST3)
- HST1 (histone deacetylase HST1)

GO term: NAD+ binding
Binding to the oxidized form, NAD, of nicotinamide adenine dinucleotide, a coenzyme involved in many redox and biosynthetic reactions.
Identifier: GO:0070403
Synonyms: NAD (oxidized) binding; oxidized NAD binding; oxidized nicotinamide adenine dinucleotide binding
Parent terms: is a anion binding; is a NAD binding
